# tRNA-specific adenosine-37 deaminase activity

Organism: Gallus gallus
Source: Gene Ontology annotations
Aspect: molecular function
Evidence codes: IEA electronic annotation

Catalysis of the reaction: adenosine-37 + H2O = inosine-37 + NH4+, in a tRNA-Ala molecule.

Genes annotated directly (1):
- ADAT1 (adenosine deaminase, tRNA specific 1): enables, IEA

Identifier: GO:0043829
Synonyms: tRNA(Ala)-A37 deaminase activity; tRNA-specific adenosine deaminase 1
Parent terms: is a tRNA-specific adenosine deaminase activity
